# HPR

Organism: Homo sapiens
Source: miEAA, miRTarBase mature

microRNAs (10):
- hsa-miR-1247-5p
- hsa-miR-6777-3p
- hsa-miR-5699-3p
- hsa-miR-4421
- hsa-miR-4290
- hsa-miR-874-3p
- hsa-miR-3157-3p
- hsa-miR-6748-3p
- hsa-miR-483-3p
- hsa-miR-4436b-5p
